Organism: Mus musculus
Source: Gene Ontology annotations
Aspect: molecular function
Evidence codes: ISO sequence orthology

Genes annotated directly (1):
- Rad51ap1 (RAD51 associated protein 1): enables, ISO

GO term: DNA strand exchange activator activity
Binds to and increases a DNA strand exchange activity.
Identifier: GO:0140619
Parent terms: is a enzyme activator activity
